# Parathyroid carcinoma

Organism: Homo sapiens
Source: Human Phenotype Ontology gene annotations

A malignancy of the parathyroid glands. Parathyroid carcinoma usually secretes parathyroid hormone, leading to hyperparathyroidism.

Genes with this phenotype in their diseases (5):
- CDKN1B (cyclin dependent kinase inhibitor 1B): Multiple endocrine neoplasia type 1 (ORPHA:652, very rare); Multiple endocrine neoplasia type 4 (ORPHA:276152, occasional)
- MEN1 (menin 1): Multiple endocrine neoplasia type 1 (ORPHA:652, very rare)
- GCM2 (GCM transcription factor 2): hyperparathyroidism 4 (OMIM:617343, 1/17)
- CDKN2B (cyclin dependent kinase inhibitor 2B): Multiple endocrine neoplasia type 1 (ORPHA:652, very rare)
- CDC73 (cell division cycle 73): hyperparathyroidism 2 with jaw tumors (OMIM:145001); Parathyroid carcinoma (ORPHA:143, obligate); parathyroid gland carcinoma (OMIM:608266)

Identifier: HP:0006780
Synonyms: Parathyroid Cancer
Parent terms: is a Neoplasm of the parathyroid gland
